Phenotype: abnormal anterior-posterior axis
Species: Xenopus laevis
Database: Xenbase phenotype annotations
Description: Abnormality of anterior-posterior axis.
Identifier: XPO:0107260
Synonyms: abnormality of anterior-posterior axis

Genes whose perturbation gives this phenotype (2):
- smarca5.L (SNF2 related chromatin remodeling ATPase 5 L homeolog): morpholino injection PMID:16169710
- smarca5.S (SNF2 related chromatin remodeling ATPase 5 S homeolog): morpholino injection PMID:16169710
